Gene set: PMC7299312-pgen.1008601.s013.xlsx-Down E P NUP Endo I EndoIV-Unnamed 1
Species: Homo sapiens
Database: Enrichr library Rummagene signatures
Study: PMC7299312
Set type: gene sets mined from supplementary tables of open-access papers
Resource: https://rummagene.com/

Labelled down (48):
ZNF462, HYCC1, SNRPN, HMGCS1, SMAD1, OXR1, FAM171B, NDNF, SNURF, PLPP1, TGFB3, SACS, GUCY1B1, PSIP1, TBL1XR1, CXCL12, GSTM4, EPAS1, SNRK, BEX1, TCN2, MFAP4, IL17RD, C4B, RSPO3,
EPB41L2, TRANK1, FAM135A, IFIT2, NARS2, CACNA1C, TSHZ1, C4A, VPS37A, WLS, PRKCA, HEG1, ARL15, ARHGAP28, CA11, RPL15, BDKRB2, CHST1, AADAT, PIP4K2A, C4B_2, BEX2, FHL2
